Organism: Xenopus laevis
Source: Gene Ontology annotations
Aspect: biological process
Evidence codes: IEA electronic annotation; ISS sequence or structural similarity

Genes annotated directly (1):
- alg11.L (ALG11, alpha-1,2-mannosyltransferase L homeolog): acts upstream of or within, ISS

Genes annotated directly: acts upstream of or within, IEA (9):
alg10.L alg10.S alg13l.L alg14.L alg14.S dpagt1.L rft1.L srd5a3.L srd5a3.S

GO term: dolichol-linked oligosaccharide biosynthetic process
The chemical reactions and pathways resulting in the formation of dolichol-linked oligosaccharide, usually by a stepwise addition of glycosyl chains to endoplasmic reticulum membrane-bound dolichol-P.
Identifier: GO:0006488
Synonyms: dolichol-linked oligosaccharide anabolism; dolichol-linked oligosaccharide biosynthesis; dolichol-linked oligosaccharide formation; dolichol-linked oligosaccharide synthesis; N-linked glycan precursor biosynthesis; N-linked glycan precursor biosynthetic process
Parent terms: is a carbohydrate derivative biosynthetic process; part of protein N-linked glycosylation
